Organism: Homo sapiens
Source: miEAA, miRPathDB GO Cellular component mature

microRNAs (5):
hsa-miR-3126-5p, hsa-miR-338-3p, hsa-miR-6818-5p, hsa-miR-6821-5p, hsa-miR-6875-5p

microRNA set: uropod
